Compound: MRS1191
Species: Homo sapiens
Database: Probes & Drugs

Targets (4):
- ADORA1 (adenosine A1 receptor): antagonist; biochemical pActivity 5.0
- ADORA2A (adenosine A2a receptor): antagonist; biochemical pActivity 5.0
- ADORA2B (adenosine A2b receptor): antagonist; biochemical pActivity 5.0
- ADORA3 (adenosine A3 receptor): antagonist; biochemical pActivity 7.5
